Organism: Homo sapiens
Source: ChEA3 tissue library, endocrine glands
Content: genes co-expressed with the factor in samples of this tissue

Co-expressed genes (300):
MYT1, CELA3A, SLC6A2, INSM1, MYL3, FAM163B, ZNF781, PGPEP1L, DBH, KCNQ2, PHOX2A, RP5-875O13.7, TH, SFRP5, NSG2, ADGRA1, FEV, MRPL42P4, SEZ6L, GAS2L1P2, H2BC16P, MTCO1P1, RP11-562I5.2, MRPS21P1, RP5-1065J22.2,
PRDM13, FAM197Y6, OR7A5, RP11-24C14.1, DUX4L29, RPL7AP23, HNRNPA1P32, CYCSP11, C1QBPP1, RP3-378P9.2, OR5B1P, RPS16P8, TUBAP4, RP11-402G3.4, RPS20P32, LSM3P4, RP4-580O19.2, THUMPD3P1, RPL23P4, RP11-539G18.1, AC068657.2, RP11-579O24.1, PSMD12P1, TRIM51HP, RP11-51L5.3,
CTD-2060C23.1, RP11-112N19.1, HMGN1P11, RP11-185N2.1, RP11-33E24.3, RP11-485M7.1, RP11-156F23.2, RP11-237P21.1, RP11-397G5.2, AC006483.5, RBM17P4, PRKAG3, HNRNPA1P11, CCT6P4, CTC-273B12.7, LSP1, CHRNA3, CRP, TGIF1P1, RP11-438N5.2, RPS15AP9, AC096775.2, HNRNPA1P37, RP11-77O7.1, HNRNPA1P72,
CCDC54, RPL22P19, RP11-45P22.2, WBP11P1, RPS15AP24, RP11-719K4.3, BTF3P10, RP11-30K9.7, PHB1P21, RP11-487I5.4, CTD-2312P21.1, CYP2U1, SORCS3, RP11-599J14.2, RP13-512J5.1, ZNF511-PRAP1, SETP7, RP4-738P11.3, RP4-595K12.1, ABT1P1, YWHAEP1, DGKK, RP11-365O16.5, CACNA1E, RPSAP43,
ALLC, FBLL1, GHRHR, RP13-824C8.2, CTAGE10P, DYNC1I2P1, RP11-452K20.1, RP4-728D4.3, AC098828.3, TTC9B, HMGN1P10, CHGB, DUX4L28, MTND2P5, VWA5B2, HNRNPA1P20, CSDC2, AC067945.3, FHOD3, RP11-317B17.3, PSMB11, CELF3, TRIM54, RP11-19G24.1, MUCL3,
RP11-377D9.1, RPL9P5, RP4-673D20.6, RP11-90H3.2, RPL21P132, CRYBA2, CALY, RPSAP1, RP11-77K12.7, FLVCR2, MTCO1P48, HNRNPH1P3, AP000568.2, RP3-486D24.1, PPFIA2, MUC12, RP11-690G19.4, PCBP3, CTB-47B8.5, MAP3K7CL, TUBB8P5, CHD5, RPL7AP33, RP1-308E4.1, TUBB4BP7,
TEX13C, INS, RP3-425P12.4, EIF4A1P1, GSTA11P, TMEM179, GLI2, HNRNPA1P36, MRAS, IQSEC3, VSTM2A, RP1-303A1.1, PTH1R, INSRR, HNRNPA1P69, ATF7IP2, SERBP1P1, HAND1, CFAP90, ZNF729, TFAP2B, KLK3, UNC5A, RP11-665C14.1, HSP90B2P,
HAUS7, RPL7AP7, IL9R, PRCD, AFG1L, DUX4L9, CTAGE1, RPS26P4, MUC6, CDK15, EEF1A1P2, RPS26P34, SULT1E1, REG1A, ATP5PBP6, RP11-421N8.1, HNRNPCL1, CTD-2651B20.2, TNS2, COL22A1, CLVS2, RP4-597J3.1, MS4A6E, NPPA, DEFA5,
C1RL, TCEANC, HNRNPA1P43, ATP5PBP7, ST8SIA3, BOLA1, CTAGE16P, NGB, AC087163.2, CNTN1, CICP12, DYNLL1P3, REG1B, RAC1P4, C2CD4B, HNRNPCP10, NPR1, RP11-301G21.1, RP11-147I3.1, RPS7P6, CYP11B2, RP11-1085N6.1, LDLRAD1, RP11-730A19.7, KLF2P2,
ARPC3P5, TPT1P1, HOXB6, TENM2, NPM1P50, RP11-288G3.4, GHRH, CTD-3066C23.1, SPINK13, OLFM4, GMPSP1, GPR75-ASB3, EGFLAM, PNMT, RP11-1046B16.1, AC002543.2, BTF3P8, EEF1A1P26, EPHA8, HNRNPA1P50, CARHSP1, PHOX2B, GNG13, RP11-481E4.1, MTCYBP7,
RPL21P107, TBC1D3G, SEC14L1, MLXIPL, LRRC4B, CPLX3, SLC18A1, GYG1P1, PENK, RP11-252I14.1, RPL21P50, RGSL1, SH3BGR, NLRP9, RPL21P120, MTND1P14, RPL7P59, CLDN22, HNRNPA1P30, RP11-329J18.4, RPL21P11, HNRNPA3P8, CACNA1B, RPL5P15, RP11-179H18.5,
HOXC10, ZNF449, KRT20, CALR4P, RPL21P17, HSPB6, C1QTNF8, ADCYAP1R1, VASH1, AC024937.4, RP11-62H7.3, RP11-91A18.1, MICALL2, EIF2S2P5, RPL21P127, HSPB7, RP3-340B19.2, FBXL7, CES5A, ARMCX4, DMPK, MTND6P5, HSPD1P9, RP13-15M17.1, ANXA2P2

Transcription factor: HAND2 (heart and neural crest derivatives expressed 2)
